Organism: Homo sapiens
Source: GTRD 20.06 (part 2 of 4)
Method: at least one ChIP-seq meta-cluster of the factor in the promoter, -1000 to +100 bp from the transcription start site

Bound genes, continued:
EMC3, EME1, EML1, EML2, EML3, EMP3, EMSY, EMSY-DT, EMX1, EMX2, EMX2OS, ENC1, ENDOU, ENKD1, ENKUR, ENO1, ENO1-AS1, ENO2, ENO3, ENOX1, ENOX2, ENPP3, ENSG00000004866, ENSG00000063587, ENSG00000064489,
ENSG00000100101, ENSG00000105793, ENSG00000105889, ENSG00000111671, ENSG00000111850, ENSG00000115239, ENSG00000116957, ENSG00000119812, ENSG00000124224, ENSG00000124593, ENSG00000130703, ENSG00000139323, ENSG00000141858, ENSG00000141979, ENSG00000145391, ENSG00000149557, ENSG00000151611, ENSG00000152926, ENSG00000154874, ENSG00000158169, ENSG00000158482, ENSG00000158747, ENSG00000159216, ENSG00000159239, ENSG00000163156,
ENSG00000163602, ENSG00000164053, ENSG00000166272, ENSG00000166848, ENSG00000166984, ENSG00000169084, ENSG00000169093, ENSG00000170919, ENSG00000174840, ENSG00000176124, ENSG00000176752, ENSG00000176882, ENSG00000176912, ENSG00000176933, ENSG00000177337, ENSG00000180385, ENSG00000181135, ENSG00000182109, ENSG00000182621, ENSG00000183122, ENSG00000184220, ENSG00000185960, ENSG00000186184, ENSG00000186448, ENSG00000186854,
ENSG00000187536, ENSG00000188002, ENSG00000188185, ENSG00000188223, ENSG00000188280, ENSG00000189423, ENSG00000196605, ENSG00000196741, ENSG00000197099, ENSG00000197536, ENSG00000197912, ENSG00000197943, ENSG00000198948, ENSG00000200488, ENSG00000200895, ENSG00000201533, ENSG00000202360, ENSG00000203441, ENSG00000203497, ENSG00000203761, ENSG00000203804, ENSG00000204060, ENSG00000205312, ENSG00000205464, ENSG00000205534,
ENSG00000205622, ENSG00000205794, ENSG00000206828, ENSG00000213120, ENSG00000213160, ENSG00000213630, ENSG00000213740, ENSG00000213888, ENSG00000213904, ENSG00000214145, ENSG00000214264, ENSG00000214347, ENSG00000214439, ENSG00000214460, ENSG00000214534, ENSG00000214546, ENSG00000214826, ENSG00000214900, ENSG00000215154, ENSG00000215812, ENSG00000215838, ENSG00000216775, ENSG00000217801, ENSG00000218018, ENSG00000218772,
ENSG00000219532, ENSG00000220204, ENSG00000220412, ENSG00000223282, ENSG00000223419, ENSG00000223475, ENSG00000223508, ENSG00000223635, ENSG00000223653, ENSG00000223725, ENSG00000223734, ENSG00000223745, ENSG00000223768, ENSG00000223782, ENSG00000223804, ENSG00000223910, ENSG00000224032, ENSG00000224063, ENSG00000224093, ENSG00000224157, ENSG00000224220, ENSG00000224238, ENSG00000224277, ENSG00000224358, ENSG00000224441,
ENSG00000224467, ENSG00000224505, ENSG00000224547, ENSG00000224555, ENSG00000224565, ENSG00000224614, ENSG00000224616, ENSG00000224620, ENSG00000224647, ENSG00000224669, ENSG00000224834, ENSG00000224916, ENSG00000225039, ENSG00000225098, ENSG00000225387, ENSG00000225398, ENSG00000225422, ENSG00000225506, ENSG00000225511, ENSG00000225642, ENSG00000225727, ENSG00000225760, ENSG00000225779, ENSG00000225880, ENSG00000225885,
ENSG00000225914, ENSG00000225969, ENSG00000225975, ENSG00000225978, ENSG00000226024, ENSG00000226043, ENSG00000226200, ENSG00000226212, ENSG00000226239, ENSG00000226419, ENSG00000226441, ENSG00000226553, ENSG00000226659, ENSG00000226767, ENSG00000226853, ENSG00000226912, ENSG00000226942, ENSG00000227038, ENSG00000227110, ENSG00000227508, ENSG00000227706, ENSG00000227710, ENSG00000227775, ENSG00000227925, ENSG00000227946,
ENSG00000227959, ENSG00000228007, ENSG00000228015, ENSG00000228076, ENSG00000228161, ENSG00000228175, ENSG00000228262, ENSG00000228293, ENSG00000228323, ENSG00000228327, ENSG00000228432, ENSG00000228624, ENSG00000228639, ENSG00000228737, ENSG00000228782, ENSG00000228791, ENSG00000228801, ENSG00000228903, ENSG00000229052, ENSG00000229140, ENSG00000229167, ENSG00000229462, ENSG00000229497, ENSG00000229582, ENSG00000229666,
ENSG00000229758, ENSG00000229766, ENSG00000229782, ENSG00000229927, ENSG00000230124, ENSG00000230161, ENSG00000230185, ENSG00000230212, ENSG00000230216, ENSG00000230284, ENSG00000230385, ENSG00000230530, ENSG00000230570, ENSG00000230641, ENSG00000230647, ENSG00000230731, ENSG00000230866, ENSG00000230899, ENSG00000230992, ENSG00000231154, ENSG00000231170, ENSG00000231196, ENSG00000231207, ENSG00000231471, ENSG00000231547,
ENSG00000231684, ENSG00000231793, ENSG00000231802, ENSG00000231808, ENSG00000231856, ENSG00000231881, ENSG00000232098, ENSG00000232104, ENSG00000232162, ENSG00000232298, ENSG00000232354, ENSG00000232375, ENSG00000232412, ENSG00000232480, ENSG00000232624, ENSG00000232947, ENSG00000233045, ENSG00000233098, ENSG00000233108, ENSG00000233236, ENSG00000233246, ENSG00000233327, ENSG00000233396, ENSG00000233483, ENSG00000233509,
ENSG00000233547, ENSG00000233626, ENSG00000233661, ENSG00000233720, ENSG00000233730, ENSG00000233797, ENSG00000233806, ENSG00000233825, ENSG00000233836, ENSG00000234142, ENSG00000234174, ENSG00000234350, ENSG00000234568, ENSG00000234626, ENSG00000234629, ENSG00000234663, ENSG00000234771, ENSG00000234784, ENSG00000235013, ENSG00000235021, ENSG00000235181, ENSG00000235237, ENSG00000235361, ENSG00000235370, ENSG00000235371,
ENSG00000235494, ENSG00000235689, ENSG00000235790, ENSG00000235944, ENSG00000235945, ENSG00000236008, ENSG00000236021, ENSG00000236035, ENSG00000236056, ENSG00000236107, ENSG00000236200, ENSG00000236255, ENSG00000236269, ENSG00000236318, ENSG00000236352, ENSG00000236514, ENSG00000236519, ENSG00000236527, ENSG00000236591, ENSG00000236796, ENSG00000236848, ENSG00000236869, ENSG00000237004, ENSG00000237054, ENSG00000237092,
ENSG00000237276, ENSG00000237298, ENSG00000237352, ENSG00000237419, ENSG00000237499, ENSG00000237525, ENSG00000237552, ENSG00000237643, ENSG00000237786, ENSG00000237797, ENSG00000237940, ENSG00000237945, ENSG00000237947, ENSG00000237980, ENSG00000238018, ENSG00000238048, ENSG00000238123, ENSG00000238132, ENSG00000238164, ENSG00000239332, ENSG00000239523, ENSG00000239528, ENSG00000239969, ENSG00000239995, ENSG00000240063,
ENSG00000240180, ENSG00000240535, ENSG00000241641, ENSG00000241673, ENSG00000241690, ENSG00000242073, ENSG00000242142, ENSG00000242156, ENSG00000242308, ENSG00000242735, ENSG00000242797, ENSG00000243016, ENSG00000243024, ENSG00000243044, ENSG00000243501, ENSG00000244036, ENSG00000244286, ENSG00000244627, ENSG00000244879, ENSG00000245112, ENSG00000245281, ENSG00000245526, ENSG00000245552, ENSG00000245694, ENSG00000245904,
ENSG00000245958, ENSG00000246250, ENSG00000246263, ENSG00000246323, ENSG00000246560, ENSG00000246877, ENSG00000247317, ENSG00000247324, ENSG00000248050, ENSG00000248275, ENSG00000248503, ENSG00000248537, ENSG00000248587, ENSG00000248794, ENSG00000248909, ENSG00000248993, ENSG00000249081, ENSG00000249096, ENSG00000249249, ENSG00000249372, ENSG00000249406, ENSG00000249494, ENSG00000249572, ENSG00000249590, ENSG00000249673,
ENSG00000249773, ENSG00000249898, ENSG00000249942, ENSG00000250115, ENSG00000250129, ENSG00000250299, ENSG00000250330, ENSG00000250488, ENSG00000250496, ENSG00000250523, ENSG00000250564, ENSG00000250644, ENSG00000250666, ENSG00000250848, ENSG00000250900, ENSG00000250938, ENSG00000250971, ENSG00000251015, ENSG00000251131, ENSG00000251187, ENSG00000251301, ENSG00000251317, ENSG00000251396, ENSG00000251445, ENSG00000251508,
ENSG00000251516, ENSG00000251535, ENSG00000252139, ENSG00000252839, ENSG00000253120, ENSG00000253269, ENSG00000253335, ENSG00000253390, ENSG00000253394, ENSG00000253395, ENSG00000253445, ENSG00000253603, ENSG00000253633, ENSG00000253653, ENSG00000253669, ENSG00000253695, ENSG00000253720, ENSG00000253820, ENSG00000253852, ENSG00000253981, ENSG00000254027, ENSG00000254067, ENSG00000254119, ENSG00000254333, ENSG00000254450,
ENSG00000254536, ENSG00000254635, ENSG00000254638, ENSG00000254670, ENSG00000254678, ENSG00000254692, ENSG00000254699, ENSG00000254732, ENSG00000254854, ENSG00000254860, ENSG00000254887, ENSG00000254929, ENSG00000254979, ENSG00000255045, ENSG00000255054, ENSG00000255073, ENSG00000255104, ENSG00000255121, ENSG00000255144, ENSG00000255145, ENSG00000255254, ENSG00000255286, ENSG00000255292, ENSG00000255299, ENSG00000255326,
ENSG00000255432, ENSG00000255439, ENSG00000255517, ENSG00000255518, ENSG00000255568, ENSG00000255606, ENSG00000255679, ENSG00000255872, ENSG00000255966, ENSG00000255968, ENSG00000256128, ENSG00000256206, ENSG00000256385, ENSG00000256464, ENSG00000256514, ENSG00000256594, ENSG00000256646, ENSG00000256742, ENSG00000256837, ENSG00000256861, ENSG00000256950, ENSG00000257135, ENSG00000257137, ENSG00000257221, ENSG00000257252,
ENSG00000257327, ENSG00000257355, ENSG00000257379, ENSG00000257433, ENSG00000257839, ENSG00000258011, ENSG00000258082, ENSG00000258101, ENSG00000258256, ENSG00000258311, ENSG00000258325, ENSG00000258446, ENSG00000258457, ENSG00000258465, ENSG00000258568, ENSG00000258623, ENSG00000258633, ENSG00000258655, ENSG00000258677, ENSG00000258704, ENSG00000258881, ENSG00000258957, ENSG00000258999, ENSG00000259003, ENSG00000259054,
ENSG00000259060, ENSG00000259096, ENSG00000259115, ENSG00000259132, ENSG00000259180, ENSG00000259347, ENSG00000259349, ENSG00000259424, ENSG00000259498, ENSG00000259521, ENSG00000259522, ENSG00000259577, ENSG00000259595, ENSG00000259641, ENSG00000259709, ENSG00000259712, ENSG00000259763, ENSG00000259788, ENSG00000259826, ENSG00000259838, ENSG00000259863, ENSG00000259943, ENSG00000259953, ENSG00000260018, ENSG00000260057,
ENSG00000260093, ENSG00000260219, ENSG00000260233, ENSG00000260404, ENSG00000260430, ENSG00000260443, ENSG00000260479, ENSG00000260493, ENSG00000260519, ENSG00000260526, ENSG00000260565, ENSG00000260657, ENSG00000260678, ENSG00000260729, ENSG00000260774, ENSG00000260828, ENSG00000260927, ENSG00000260992, ENSG00000261071, ENSG00000261423, ENSG00000261431, ENSG00000261458, ENSG00000261471, ENSG00000261496, ENSG00000261575,
ENSG00000261717, ENSG00000261793, ENSG00000261886, ENSG00000262001, ENSG00000262099, ENSG00000262539, ENSG00000262583, ENSG00000262633, ENSG00000262651, ENSG00000262660, ENSG00000262810, ENSG00000262879, ENSG00000263020, ENSG00000263503, ENSG00000263585, ENSG00000263682, ENSG00000263862, ENSG00000263884, ENSG00000264193, ENSG00000264538, ENSG00000264920, ENSG00000264943, ENSG00000265008, ENSG00000265313, ENSG00000266302,
ENSG00000266904, ENSG00000266929, ENSG00000267001, ENSG00000267036, ENSG00000267110, ENSG00000267120, ENSG00000267125, ENSG00000267140, ENSG00000267146, ENSG00000267148, ENSG00000267174, ENSG00000267228, ENSG00000267239, ENSG00000267265, ENSG00000267268, ENSG00000267278, ENSG00000267282, ENSG00000267299, ENSG00000267314, ENSG00000267319, ENSG00000267321, ENSG00000267322, ENSG00000267360, ENSG00000267375, ENSG00000267395,
ENSG00000267417, ENSG00000267422, ENSG00000267432, ENSG00000267484, ENSG00000267487, ENSG00000267518, ENSG00000267533, ENSG00000267583, ENSG00000267591, ENSG00000267618, ENSG00000267654, ENSG00000267740, ENSG00000267750, ENSG00000267751, ENSG00000267778, ENSG00000267858, ENSG00000267952, ENSG00000267986, ENSG00000267990, ENSG00000268107, ENSG00000268133, ENSG00000268163, ENSG00000268266, ENSG00000268267, ENSG00000268465,
ENSG00000268804, ENSG00000268858, ENSG00000268870, ENSG00000268889, ENSG00000269019, ENSG00000269032, ENSG00000269107, ENSG00000269243, ENSG00000269303, ENSG00000269307, ENSG00000269388, ENSG00000269476, ENSG00000269516, ENSG00000269533, ENSG00000269580, ENSG00000269590, ENSG00000269859, ENSG00000269921, ENSG00000269954, ENSG00000269961, ENSG00000270024, ENSG00000270069, ENSG00000270136, ENSG00000270177, ENSG00000270269,
ENSG00000270281, ENSG00000270299, ENSG00000270313, ENSG00000270330, ENSG00000270354, ENSG00000270412, ENSG00000270421, ENSG00000270533, ENSG00000270705, ENSG00000270708, ENSG00000270729, ENSG00000270753, ENSG00000270761, ENSG00000270775, ENSG00000270876, ENSG00000270917, ENSG00000270927, ENSG00000270982, ENSG00000271002, ENSG00000271099, ENSG00000271220, ENSG00000271361, ENSG00000271418, ENSG00000271484, ENSG00000271569,
ENSG00000271680, ENSG00000271741, ENSG00000271849, ENSG00000271853, ENSG00000271855, ENSG00000272086, ENSG00000272104, ENSG00000272192, ENSG00000272195, ENSG00000272269, ENSG00000272273, ENSG00000272459, ENSG00000272523, ENSG00000272524, ENSG00000272525, ENSG00000272556, ENSG00000272562, ENSG00000272662, ENSG00000272663, ENSG00000272677, ENSG00000272692, ENSG00000272693, ENSG00000272762, ENSG00000272772, ENSG00000272869,
ENSG00000272994, ENSG00000273015, ENSG00000273018, ENSG00000273154, ENSG00000273184, ENSG00000273257, ENSG00000273269, ENSG00000273297, ENSG00000273345, ENSG00000273432, ENSG00000273571, ENSG00000273596, ENSG00000273674, ENSG00000273885, ENSG00000274212, ENSG00000274265, ENSG00000274269, ENSG00000274322, ENSG00000274430, ENSG00000274688, ENSG00000274823, ENSG00000274827, ENSG00000274874, ENSG00000274915, ENSG00000274922,
ENSG00000275033, ENSG00000275198, ENSG00000275254, ENSG00000275294, ENSG00000275386, ENSG00000275406, ENSG00000275559, ENSG00000275613, ENSG00000275625, ENSG00000275645, ENSG00000276089, ENSG00000276100, ENSG00000276116, ENSG00000276208, ENSG00000276302, ENSG00000276530, ENSG00000276706, ENSG00000276784, ENSG00000276919, ENSG00000276991, ENSG00000277072, ENSG00000277112, ENSG00000277427, ENSG00000277465, ENSG00000277511,
ENSG00000277583, ENSG00000277602, ENSG00000277994, ENSG00000278041, ENSG00000278050, ENSG00000278144, ENSG00000278813, ENSG00000278863, ENSG00000278922, ENSG00000278952, ENSG00000278953, ENSG00000278982, ENSG00000279005, ENSG00000279022, ENSG00000279023, ENSG00000279119, ENSG00000279126, ENSG00000279164, ENSG00000279183, ENSG00000279212, ENSG00000279229, ENSG00000279250, ENSG00000279257, ENSG00000279259, ENSG00000279306,
ENSG00000279356, ENSG00000279368, ENSG00000279393, ENSG00000279407, ENSG00000279412, ENSG00000279431, ENSG00000279491, ENSG00000279533, ENSG00000279565, ENSG00000279581, ENSG00000279583, ENSG00000279591, ENSG00000279599, ENSG00000279611, ENSG00000279641, ENSG00000279673, ENSG00000279689, ENSG00000279692, ENSG00000279713, ENSG00000279716, ENSG00000279744, ENSG00000279775, ENSG00000279799, ENSG00000279803, ENSG00000279840,
ENSG00000279865, ENSG00000279886, ENSG00000279977, ENSG00000280014, ENSG00000280020, ENSG00000280035, ENSG00000280053, ENSG00000280137, ENSG00000280138, ENSG00000280161, ENSG00000280177, ENSG00000280178, ENSG00000280186, ENSG00000280194, ENSG00000280247, ENSG00000280308, ENSG00000280326, ENSG00000280347, ENSG00000280367, ENSG00000280403, ENSG00000280440, ENSG00000280530, ENSG00000280671, ENSG00000280778, ENSG00000280893,
ENSG00000280987, ENSG00000281311, ENSG00000281348, ENSG00000281420, ENSG00000281676, ENSG00000281938, ENSG00000282024, ENSG00000282206, ENSG00000282508, ENSG00000282827, ENSG00000282907, ENSG00000282988, ENSG00000282996, ENSG00000283138, ENSG00000283143, ENSG00000283147, ENSG00000283196, ENSG00000283201, ENSG00000283208, ENSG00000283233, ENSG00000283299, ENSG00000283339, ENSG00000283352, ENSG00000283515, ENSG00000283577,
ENSG00000283679, ENTPD1-AS1, ENTPD2, ENTPD3-AS1, ENTPD4, ENTPD6, EOLA1, EOLA1-DT, EOLA2, EOLA2-DT, EP300, EPB41L1, EPB41L2, EPB41L4A, EPB41L4B, EPB42, EPC1, EPC1-AS1, EPCIP-AS1, EPDR1, EPG5, EPHA2, EPHA3, EPHB1, EPHB4,
EPHB6, EPHX1, EPM2A-DT, EPN2-AS1, EPOR, EPS15, EPS15-AS1, EPS15L1, EPS8L2, EPSTI1, ERBB2, ERBB3, ERC1, ERCC1, ERCC4, ERCC5, ERCC6L, ERCC6L2, ERCC6L2-AS1, ERCC8, ERGIC3, ERH, ERI2, ERI3, ERICH6,
ERICH6-AS1, ERLEC1, ERLIN1, ERLIN2, ERMAP, ERP44, ERV3-1, ERVE-5, ERVK3-1, ESAM, ESCO1, ESF1, ESRRA, ESYT1, ESYT2, ETAA1, ETFA, ETFB, ETFDH, ETFRF1, ETS1, ETS2, ETV3, ETV5, EVA1C,
EVI2A, EVI2B, EVI5, EVI5L, EVL, EWSAT1, EWSR1, EXD2, EXO1, EXOC1, EXOC2, EXOC3, EXOC3L1, EXOC3L4, EXOC4, EXOC7, EXOG, EXOSC1, EXOSC10, EXOSC3, EXOSC4, EXOSC5, EXOSC9, EXPH5, EXTL1,
EXTL3, EYA3, EZR, EZR-AS1, F12, F2RL3, F3, F8, FAAP20, FABP5, FABP5P5, FADS1, FADS2, FADS3, FADS6, FAF2, FAH, FAIM, FAM107B, FAM111A, FAM111A-DT, FAM111B, FAM114A2, FAM117A, FAM117B,
FAM120AOS, FAM120B, FAM131A, FAM133B, FAM13A, FAM13B, FAM156A, FAM162A, FAM178B, FAM187A, FAM193A, FAM193B, FAM20B, FAM216A, FAM21EP, FAM220A, FAM222B, FAM225A, FAM227B, FAM228B, FAM234A, FAM234B, FAM239A, FAM241A, FAM241B,
FAM27B, FAM47E, FAM76B, FAM78A, FAM86C1P, FAM8A1, FAM90A1, FAM91A1, FAN1, FANCD2, FANCG, FANCI, FARP1, FARP2, FASTKD1, FASTKD4, FAT1, FAT2, FAXDC2, FBF1, FBL, FBLL1, FBLN1, FBRS, FBRSL1,
FBXL12, FBXL13, FBXL14, FBXL16, FBXL17, FBXL19, FBXL5, FBXL6, FBXL8, FBXL9P, FBXO15, FBXO16, FBXO17, FBXO2, FBXO22, FBXO24, FBXO30, FBXO31, FBXO33, FBXO34, FBXO34-AS1, FBXO36, FBXO4, FBXO41, FBXO44,
FBXO45, FBXO46, FBXO48, FBXO5, FBXO6, FBXO8, FBXW11, FBXW2, FBXW5, FBXW7, FBXW8, FCER1A, FCER2, FCF1, FCGRT, FCHO1, FCHSD2, FCMR, FCRL2, FCRL3, FCRL4, FCRLB, FCSK, FDFT1, FDPSP4,
FDPSP9, FDX1, FDXR, FEM1A, FEM1B, FEM1C, FERMT1, FERMT2, FERMT3, FERRY3, FGD2, FGD3, FGD4, FGD5-AS1, FGF11, FGF13, FGF14-AS2, FGF14-IT1, FGF17, FGF18, FGF22, FGF7, FGF9, FGFBP3, FGFR3,
FGFR4, FGFRL1, FGR, FH, FHAD1, FHIP2B, FHIT, FHL1P1, FHL2, FHL3, FIBCD1, FIBP, FIG4, FIRRE, FIRRM, FIS1, FITM2, FIZ1, FJX1, FKBP1A, FKBP4, FKBP5, FKBP8, FKRP, FLACC1,
FLI1, FLJ13224, FLJ33534, FLNA, FLNC-AS1, FLOT1, FLRT3, FLT1, FLT3, FLT3LG, FLVCR2, FLYWCH1, FMC1, FMC1-LUC7L2, FMNL1, FMNL3, FMO1, FN1, FNBP1L, FNBP4, FNDC10, FNDC11, FNDC3A, FNDC5, FNTA,
FNTB, FO704657.1, FOCAD, FOCAD-AS1, FOS, FOSB, FOXA1, FOXA3, FOXI1, FOXJ3, FOXK1, FOXK2, FOXL2, FOXL2NB, FOXN2, FOXN3, FOXN3-AS1, FOXO3, FOXO4, FOXP1, FOXP4, FOXP4-AS1, FOXRED2, FPGS, FRAS1,
FRAT1, FRG1, FRG1-DT, FRG1HP, FRMD4B, FRMD8, FRRS1, FRS2, FRS3, FRY, FRYL, FSD1L, FSD2, FTCD, FTCDNL1, FTH1, FTSJ1, FTSJ3, FUBP1, FUNDC1, FUNDC2, FUT3, FUT8, FUZ, FXR1,
FXYD2, FXYD6, FYN, FYRD1, FZD1, FZD8, FZD9, G2E3, G3BP1, G6PC3, G6PD, GAA, GAB1, GAB3, GABARAP, GABBR1, GABPA, GABPB1, GABRA1, GAD1, GADD45B, GAL3ST1, GAL3ST4, GALC, GALE,
GALK1, GALNT10, GALNT14, GALNT2, GALNT5, GALNT6, GALNT7, GALNT7-DT, GALNTL5, GAN, GANAB, GAPDH, GAPVD1, GAR1, GAR1-DT, GARIN5A, GART, GAS2L1, GAS5, GAS6-DT, GAS7, GATA1, GATA6-AS1, GATAD1, GATAD2A,
GATAD2B, GATB, GATC, GBA1, GBA1LP, GBP6, GCA, GCAT, GCC2, GCDH, GCHFR, GCK, GCLC, GCLM, GCNT1, GCNT2P1, GCSAM, GCSAML, GDA, GDAP1, GDF11, GDF15, GDF2, GDPD5, GEMIN4,
GEMIN7, GEMIN8, GET4, GFAP, GFER, GFI1, GFI1B, GFM1, GFOD1, GFOD3P, GFUS, GFY, GGA1, GGA3, GGACT, GGCT, GGCTP1, GGH, GGPS1, GGT1, GGT7, GH1, GHET1, GHRHR, GIGYF1,
GIGYF2, GIHCG, GINM1, GINS1, GIPC1, GIPC2, GIT1, GJA3, GLA, GLB1, GLB1L2, GLB1L3, GLCCI1, GLDC, GLG1, GLI1, GLI3, GLIS2, GLIS2-AS1, GLOD4, GLRA1, GLRX, GLRX5, GLT8D1, GLT8D2,
GLUD1, GLUD1P3, GLUL, GLYCTK, GLYR1, GM2A, GMCL1, GMFB, GMFG, GMIP, GMPR2, GMPS, GNA11, GNA12, GNA13, GNA15-DT, GNAI2, GNAL, GNAQ, GNAS, GNAT2, GNB1L, GNB2, GNB3, GNB4,
GNB5, GNG12-AS1, GNG13, GNG5, GNG7, GNG8, GNGT2, GNL1, GNL3, GNL3L, GNPTAB, GNRHR2, GNS, GOLGA5, GOLGA7, GOLGB1, GOLIM4, GOLM2, GOLPH3, GOLT1A, GOLT1B, GON4L, GON7, GORAB, GORAB-AS1,
GORASP1, GORASP2, GOSR1, GOSR2, GOT2, GP6, GPAM, GPANK1, GPATCH11, GPATCH8, GPBP1, GPBP1L1, GPCPD1, GPER1, GPHRA, GPHRB, GPKOW, GPN2, GPN3, GPNMB, GPR101, GPR107, GPR108, GPR137, GPR137B,
GPR141, GPR146, GPR158, GPR160, GPR171, GPR176, GPR179, GPR18, GPR199P, GPRIN1, GPRIN3, GPS1, GPS2, GRAMD1A, GRAMD1B, GRAMD1C, GRAMD4, GRAP2, GRHL3, GRHPR, GRIFIN, GRIK1-AS3, GRIK5, GRIN1, GRIN2D,
GRINA, GRIPAP1, GRK1, GRK3, GRK3-AS1, GRK6, GRM6, GRPEL1, GRPEL2, GSAP, GSDMA, GSDMD, GSDME, GSE1, GSK3A, GSK3B, GSK3B-DT, GSN, GSR, GSTA4, GSTCD, GSTK1, GSTO1, GSTP1, GTF2A1,
GTF2A1-AS1, GTF2A2, GTF2E2, GTF2F1, GTF2H1, GTF2H3, GTF2H4, GTF2IP12, GTF2IRD1, GTF2IRD2, GTF2IRD2P1, GTF3A, GTF3C1, GTF3C2, GTF3C2-AS2, GTF3C3, GTF3C5, GTPBP2, GTPBP8, GTSE1, GTSE1-DT, GUCY2D, GUF1, GUK1, GULP1,
GUSBP1, GUSBP2, GVINP1, GVINP2, GVQW3, GYPA, GYPB, GYPC, GYPE, GYS1, GZF1, GZMM, H1-10, H2AC11, H2AC15, H2AC7, H2AZ2, H2AZ2-DT, H2BC11, H2BC15, H2BC18, H2BC6, H2BC7, H3-3A, H3-3B,
H3C11, H3C9P, H3P25, H3P33, H4C1, H4C11, H4C16, H4C5, H4C8, H6PD, HACD2, HACD3, HACE1, HACL2, HADH, HAGHL, HAPSTR1, HARBI1, HARS1, HARS2, HAUS1, HAUS3, HAUS5, HAUS5-DT, HAUS7,
HBD, HBP1, HBS1L, HCFC1-AS1, HCFC1R1, HCFC2, HCG18, HCN3, HCRTR1, HDAC10, HDAC11, HDAC11-AS1, HDAC2, HDAC4, HDAC4-AS1, HDAC5, HDAC6, HDAC7, HDAC8, HDAC9, HDDC2, HDGF, HDGFL1, HDGFL3, HDHD2,
HDHD3, HDHD5-AS1, HEATR1, HEATR5A, HEATR5A-DT, HEATR5B, HECTD1, HECTD3, HELQ, HELZ2, HEMGN, HEMK1, HEMK2, HEPACAM2, HEPH, HERC1, HERC2, HERC2P2, HERC2P9, HERC4, HERC5, HERC6, HES2, HESX1, HEXA,
HEXA-AS1, HEXB, HEXIM2, HEY1, HEY2, HEYL, HFE, HFM1, HHAT, HHEX, HIBADH, HIBCH, HIC1, HID1, HIF1AN, HIF3A, HIKESHI, HILPDA, HILPDA-AS1, HINT1, HINT2, HINT3, HIP1, HIPK1, HIPK2,
HIPK3, HISLA, HIST1H3B, HIVEP1, HIVEP3, HJURP, HK1, HK2, HKDC1, HLA-A, HLA-DMA, HLA-DMB, HLA-DOA, HLA-DQB1, HLTF-AS1, HM13-AS1, HMBOX1, HMBS, HMG20A, HMG20B, HMGA1, HMGB1, HMGB3P22, HMGB3P27, HMGCL,
HMGCS1, HMGN1, HMGN1P32, HMGN1P6, HMGN4, HMGN5, HMGXB3, HMGXB4, HMMR, HMOX2, HMX3, HNF1B, HNF4A, HNRNPA1, HNRNPA1P49, HNRNPA2B1, HNRNPA3P16, HNRNPD, HNRNPDL, HNRNPF, HNRNPH1, HNRNPH2, HNRNPK, HNRNPL, HNRNPLL,
HNRNPU, HNRNPUL1, HNRNPUL2-BSCL2, HOMER1, HOMER2, HOMER3, HOOK2, HOXB6, HOXC4, HOXC5, HOXC6, HOXC9, HP1BP3, HPCAL1, HPS4, HPS5, HPS6, HR, HRAS, HRC, HRK, HROB, HSD11B1, HSD11B1L, HSD17B14,
HSD17B4, HSD17B6, HSD17B8, HSDL1, HSDL2, HSF1, HSF2BP, HSP90AA1, HSP90B1, HSPA14, HSPA5, HSPA5-DT, HSPA6, HSPA9, HSPBP1, HSPD1, HSPE1, HSPE1-MOB4, HSPG2, HTR3D, HTR5A, HTRA2, HUS1, HVCN1, HYAL3

Factor: MTA2 (metastasis associated 1 family member 2)
